# Influenza A virus (A/New York/599/1996(H3N2)) HA2 (gene: HA)

Organism: Homo sapiens
Source: Enrichr library Virus-Host PPI P-HIPSTer 2020
Set type: human proteins that interact, or are predicted to interact, with a virus or viral protein
Resource: http://phipster.org/

Genes (77):
- APOA1 (apolipoprotein A1)
- APP (amyloid beta precursor protein)
- ATM (ATM serine/threonine kinase)
- B2M (beta-2-microglobulin)
- BAG3 (BAG cochaperone 3)
- CD101 (CD101 molecule)
- CD1A (CD1a molecule)
- CD274 (CD274 molecule)
- CD4 (CD4 molecule)
- CD7 (CD7 molecule)
- CD8A (CD8 subunit alpha)
- CD8B (CD8 subunit beta)
- CD96 (CD96 molecule)
- CTLA4 (cytotoxic T-lymphocyte associated protein 4)
- CTNNB1 (catenin beta 1)
- ELAVL1 (ELAV like RNA binding protein 1)
- EP300 (EP300 lysine acetyltransferase)
- EZR (ezrin)
- FN1 (fibronectin 1)
- GRB2 (growth factor receptor bound protein 2)
- HAPLN1 (hyaluronan and proteoglycan link protein 1)
- HLA-DMA (major histocompatibility complex, class II, DM alpha)
- HLA-DRA (major histocompatibility complex, class II, DR alpha)
- HSPA4 (heat shock protein family A (Hsp70) member 4)
- HSPA5 (heat shock protein family A (Hsp70) member 5)
- IGSF8 (immunoglobulin superfamily member 8)
- IGSF9 (immunoglobulin superfamily member 9)
- JAML (junction adhesion molecule like)
- KIR3DS1 (killer cell immunoglobulin like receptor, three Ig domains and short cytoplasmic tail 1)
- LILRB1 (leukocyte immunoglobulin like receptor B1)
- LILRB2 (leukocyte immunoglobulin like receptor B2)
- LSAMP (limbic system associated membrane protein)
- MPZL3 (myelin protein zero like 3)
- MSN (moesin)
- NEDD8 (NEDD8 ubiquitin like modifier)
- NPM1 (nucleophosmin 1)
- PDCD1 (programmed cell death 1)
- PFAS (phosphoribosylformylglycinamidine synthase)
- PIK3R1 (phosphoinositide-3-kinase regulatory subunit 1)
- PKM (pyruvate kinase M1/2)
- PTPRD (protein tyrosine phosphatase receptor type D)
- Q6P2N6
- SCN2B (sodium voltage-gated channel beta subunit 2)
- SIRPB2 (signal regulatory protein beta 2)
- SQSTM1 (sequestosome 1)
- SRC (SRC proto-oncogene, non-receptor tyrosine kinase)
- STAT1 (signal transducer and activator of transcription 1)
- STAT3 (signal transducer and activator of transcription 3)
- SUMO1 (small ubiquitin like modifier 1)
- SUMO2 (small ubiquitin like modifier 2)
- THY1 (Thy-1 cell surface antigen)
- TPM4 (tropomyosin 4)
- TRAC (T cell receptor alpha constant)
- TRBC1 (T cell receptor beta constant 1)
- TRBC2 (T cell receptor beta constant 2)
- TREM2 (triggering receptor expressed on myeloid cells 2)
- TRGV3 (T cell receptor gamma variable 3)
- TTN (titin)
- TUBA1A (tubulin alpha 1a)
- TUBA1B (tubulin alpha 1b)
- TUBA1C (tubulin alpha 1c)
- TUBA3C (tubulin alpha 3c)
- TUBA4A (tubulin alpha 4a)
- TUBB (tubulin beta class I)
- TUBB2A (tubulin beta 2A class IIa)
- TUBB4A (tubulin beta 4A class IVa)
- TUBB4B (tubulin beta 4B class IVb)
- UBC (ubiquitin C)
- UBD (ubiquitin like modifier D)
- UBE2D1 (ubiquitin conjugating enzyme E2 D1)
- UBE2D2 (ubiquitin conjugating enzyme E2 D2)
- UBE2D3 (ubiquitin conjugating enzyme E2 D3)
- UBE2J1 (ubiquitin conjugating enzyme E2 J1)
- VARS1 (valyl-tRNA synthetase 1)
- VCAM1 (vascular cell adhesion molecule 1)
- VPREB3 (V-set pre-B cell surrogate light chain 3)
- VSTM2B (V-set and transmembrane domain containing 2B)
